Organism: Homo sapiens
Source: Harmonizome dataset COMPARTMENTS Text-mining Protein Localization Evidence Scores
Set type: cellular component
Association: protein-cellular component associations from automated text-mining of biomedical literature
Measurement: association by text-mining

Genes (68):
VPS4A, CHMP4A, CHMP4B, CHMP6, CHMP3, CHMP2B, CHMP5, CHMP2A, VTA1, VPS4B, TSG101, CHMP1A, VPS25, CHMP4C, STAMBP, SNF8, MITD1, CAPN7, VPS36, CHMP7, PTPN23, AHRR, VPS28, HGS, BROX,
VPS37C, SPAST, WWP1, CC2D1B, STAM, DNAH8, CEP55, ARRDC4, VPS37A, CC2D1A, ARRDC1, NEDD4, AP1G2, USP8, STX12, SNX15, EGFR, FIGN, ELL, KATNA1, VIPR2, ISG15, PDCD6IP, NOTCH1, ISG20,
TNIK, STAM2, WWP2, SPART, UBAP1, SH3GL2, SCAMP2, RAB34, SPRY2, EPHB1, ATG5, EEA1, ATG7, DVL2, SPRY1, CSF2RA, KCNN4, PDXK

Gene set: escrt iii complex
An endosomal sorting complex required for transport. Consists of two soluble subcomplexes of highly charged coiled-coil proteins and is required for sorting and/or concentration of multivesicular body (MVB) cargoes. (Gene Ontology, GO_0000815)
